Organism: Homo sapiens
Source: TFLink, small- and large-scale evidence

Targets (1631):
SNX31, SELENOP, AGO2, KIAA1217, TRAPPC6B, SMIM13, CATSPERB, CKAP5, DRD3, FRA10AC1, PLG, WDR36, CDC16, TVP23C, HNRNPD, SLC13A3, DNAJB11, NMBR, TRIM2, AQP10, OAZ1, NCBP3, GPR6, DSTYK, SPHK1,
OSBPL6, DECR2, SDC1, SLC2A3, SLC7A7, TMEM69, PIK3R2, EOGT, CATSPERD, MICU3, AQR, CNNM3, MLYCD, KLRG1, RHOB, SGO2, GPR158, ADPRHL1, LDLRAD4, ACYP2, UBP1, RPS20, SH3BP2, NBPF12, NELFCD,
GREB1, AKAIN1, SLC25A40, ZBTB20, HINT2, MIXL1, PTEN, TLR3, SEPTIN11, ANKRD11, MTIF3, MAP3K5, PRPSAP2, EEIG1, PRRT1B, PPP2R5B, FAM13A, SPAST, ZC3H6, SMARCD2, PLEC, RRP15, KCNQ2, NAGLU, CYREN,
ST6GAL1, DNAAF3, BRCA2, SSBP4, HAGH, EPOR, TRIP12, PWWP2A, ABCG2, NOXA1, EDC4, RRAS, UBE2L3, RFNG, TOP3B, HEG1, RAP2A, RGS3, TBC1D16, ADH4, ZBTB40, BMF, WSB2, SH3KBP1, POM121,
AHI1, SLC25A19, POLG, SEPTIN12, AP4B1, SOWAHB, CHMP1B, VMAC, MELK, UGGT1, KCNH6, WWP2, SPRED2, CISH, CCDC192, SEC23A, ADNP, TMEM144, MOB1A, FRG1, ZCCHC7, ECH1, CBLL1, UNC80, REXO4,
MAD2L1BP, MYH14, POM121C, PRR5, UGDH, PARG, TOMM20L, EEF1A1, TNFRSF21, TVP23B, PRAG1, KCNC1, AK2, G6PC3, VKORC1, DBF4B, ATF6, KLF16, CDC37L1, SLC2A6, TEX2, SCP2, NDUFS3, CASKIN2, MAVS,
METTL25, DUS1L, TRIB3, ST18, GRSF1, TYMS, NUDT3, PLS1, ISLR2, CBX8, RGS5, ATG9A, WAC, KMT5A, DR1, DLC1, COMMD6, TRIM67, YTHDF2, FADS1, MRPL39, FSD1L, ABCB10, ZBTB38, CDK5RAP1,
VPS25, AURKAIP1, SCUBE1, C8orf82, IKBKG, ZNF846, MAPK8IP2, CCL20, ACSM3, MEIS1, TSG101, CAPN10, EDF1, TBCCD1, VIRMA, LRRC40, AUTS2, R3HDM2, GAB1, GTF2H2C, CTSD, UTP11, HHATL, ALKBH3, PIM1,
MSH2, SNRPB2, ARID4A, TRAPPC9, PDK4, GPBP1L1, CCND3, EFTUD2, LMCD1, STX10, GNE, AFG3L2, CYP3A43, RNF185, TMEM44, EFL1, PDPR, USP37, CELSR3, SYNJ2BP, DNAI1, MRPL48, NUP107, PGGT1B, SSBP1,
TGIF1, TRIP4, HADHB, CTDSP1, IZUMO4, DGUOK, EIF4H, SHFL, FARP2, TEX10, CISD2, DNMT3A, SAR1A, ZSCAN12, MAML3, BTG2, PSEN1, GSX1, RNF8, NR1I3, CDC14B, GPATCH4, KIAA1586, WDR13, CENPF,
UNKL, MTERF1, TTYH1, FAM3B, DOT1L, NSG2, RBBP6, NFKBIL1, LTO1, MRPL44, TAF5, NDUFA8, CNOT9, MTIF2, GRB7, SMG8, TLE4, RALGAPB, F2, WDFY2, RHOT2, LYPLAL1, PPM1H, CPD, CTSA,
P2RX6, OSMR, TTLL1, SFXN5, GPRC5C, RGMB, SYNJ2BP-COX16, SHB, DTX4, OBSCN-AS1, INSR, QTRT2, ASXL1, MORN5, FRS3, M6PR, LRIG3, ERLIN2, PRICKLE4, S100PBP, PRSS27, PLAAT5, CDR2, SLC25A18, PLEKHM3,
RAB3D, SRP19, DDX23, SHC2, CHCT1, FBXL17, ERAP1, CNBP, ATF3, DOP1B, SGK3, DCAF11, OSBP2, ACBD4, CHD6, EXD3, CLIC4, STN1, SRFBP1, DZIP1, MEAF6, ANKRD40, DHRS7B, ZBTB34, CORO6,
ZNF74, ACTR6, CCN2, CERS2, NGEF, NEK9, NDUFS8, WDHD1, SORBS3, ITGB5, COPA, MED15, SH3YL1, QKI, MRAS, RESP18, KATNA1, AGPS, ACP2, ELOVL1, FUT5, TIA1, OBSL1, ADAT2, RPS23,
MTUS1, ECHDC2, POLR2C, SRSF6, TMEM243, CYRIB, FARSA, SENP2, KIF16B, POLR2J, DHX8, HNRNPLL, TAF4, HTR5A, RRAGA, ZC3H7A, ATP5ME, GPR39, TRIB1, PSMD8, HSD17B12, ZMYND11, RRN3, KCTD18, GPS1,
HNRNPL, RBMS1, ALDH1B1, BRD1, AARS2, SLC33A1, MRPS14, ZNF277, SYN1, PTPA, SEMA4C, HAL, LIG4, INTS14, UQCC6, PTPRN, CFAP20, DNAAF19, PC, SSU72, CMC1, INKA2, MRPL30, TMEM39A, RPL41,
CUX1, PLEKHO1, DNAH2, DNAJC19, CENPU, ERCC3, NKAIN1, BRF2, NUF2, ABCD3, MED4, C11orf68, RBM28, PTCD3, ERCC1, ANKRD1, SOCS4, EPB41L4B, TDP2, C10orf143, TNRC6B, FBXL18, TSLIG3B, PGP, TAF15,
SYP, INKA1, NACA, EVL, INTS10, MXI1, CTXN2, THOC5, CTNNB1, ADRA1A, ARL5B, SOS1, ZNF490, MIX23, SNX12, RGS14, FBXO36, MRPS23, PACSIN2, TRIM26, GOT1, UBR3, TMEM98, CSTPP1, COPB1,
ZBED4, ZNF629, SNTG1, USP32, METTL18, ARL6IP5, FBXL8, NFKBIA, RMND5A, PSPH, SACM1L, NFAT5, PPM1N, FAM186A, KEAP1, KRTAP3-1, SIRAL1, COL27A1, CHST15, NOL9, ZMYND8, ZFP30, TIMM23B, TMEM129, CPNE8,
SCAF1, TMED9, DGAT2, EHHADH, NRSN2, CCS, AGT, PUS10, GTF3C5, USP12, CPPED1, SNORC, IP6K2, FIZ1, ZCCHC4, HES1, GRN, NCOA2, PIAS4, KCNK12, SEMA3B, AFDN, WDFY1, MKRN1, ATP13A4,
RO60, CDC27, SLC9A5, NOP10, APOB, CAMTA2, ZNF23, DENND10, FAM228B, KPNA3, DHX40, SLC51B, PRR4, ZNF503, MEF2A, STX18, MAZ, FA2H, TIGD1, LHFPL5, TCEA1, MBD6, BHLHA15, IRS1, TTLL4,
DCLRE1B, ZFYVE16, HAAO, PPIA, MDH1, SF3B6, CIRBP, SLC25A25, TOMM22, MASP1, BCKDK, POTEF, NECTIN3, CCNP, GET1, RHOT1, STMN3, PEX3, RAB10, CCDC191, RNF111, SERPINA1, TAB1, INHA, B4GALT2,
SPRY2, KPNA7, SLBP, DNAH14, SECISBP2L, SNX8, SLC25A36, MBL2, RXRB, UBAP1L, EBF4, DHX36, E2F6, RCOR3, NUFIP2, MYL5, CCZ1B, ZNF451, BCKDHB, SP5, PSD4, MAP2K6, EEPD1, KIFC3, PKDCC,
KLHL17, DAPK2, TFB2M, ZNF391, PPCDC, JPT2, CSNK1A1, NET1, LMAN2, SGMS1, RNFT2, TBX3, ARSF, ZC3H7B, CEP112, CCNI, ABHD8, XTBD1, POGK, SZRD1, HMGCR, BCL6, DPY19L4, VWC2L, ODC1,
C19orf25, CHIT1, SLC35A3, ZNF786, LRP12, GTF3C6, PELP1, UBE2D3, VRK3, CDAN1, TBC1D8, CENPL, ZBTB18, HS3ST2, HRH3, KMT2C, CALM2, RBSN, CYB5R4, VPS29, USP13, PPP1R9A, UBA5, RBBP5, UBXN6,
PPARGC1A, MPP1, SEC14L5, ZNF827, RPL22L1, TSPAN19, JSRP1, ALDOA, SARM1, ENPP3, RBP4, KLLN, ATRAID, GRIN1, JRK, CCDC88A, ZBTB45, LONP1, TBPL1, DNAAF4, TSLIG1, CNPY2, WIZ, ELAC1, NPPB,
COG1, INHBE, BORCS8, ZNF790, METTL15, BOD1L1, CA5A, IER2, APBA3, MPLKIP, DARS2, SNRPB, LRRC58, DUSP9, FAM169A, LRMDA, ALDH3A2, CFAP206, TAF1B, DNM1L, DYNC2LI1, DOCK4, MRPL38, SIAE, PNPT1,
PAFAH2, MICU2, PRND, H2BC17, ZNF581, SRSF7, NUP54, SOWAHC, SNX24, TAS2R14, ZSCAN2, HNRNPR, HNRNPUL1, SLC1A4, NAPG, AADAT, IGF1R, PARP10, PSCA, CCDC107, FAM86C1P, ZFPL1, NDUFAF5, PPIH, TUBGCP3,
MPC2, LUC7L, TTC21B, ZNF41, CCNG2, SCRT1, CYP7A1, PPP6R1, CRADD, NAB1, DNAJC2, MYADM, CNTRL, PALB2, ADPRS, SLC9A1, EPB41L5, TBL1X, TRIM25, DPY30, TMEM242, TSGA10, AZGP1, RAD51, SLC13A5,
RREB1, OSGEPL1, DMAP1, HS3ST3B1, MDM2, COMMD2, C2CD5, LRPAP1, NME2, RWDD1, GEMIN5, NUDC, TMEM250, CD274, LASP1, PCDHGB1, FOXN2, ALG8, CRBN, ZBED6, STEAP1, PLK1, ZDHHC18, CTCF, TACO1,
TDRKH, C1RL, FBXW2, LONP2, EBPL, FAM187A, RBM45, ABCA3, ZNF420, LARP1, DTWD1, KCTD5, RNF19B, HID1, FBXO6, ZC3H3, NFE2L2, SEC13, DRC4, GPHRA, MAPK8IP1, FOXN3, LEMD3, SRARP, ARHGEF12,
TMEM255A, SH3GL1, RBPJ, STAT3, MARCHF4, OGDHL, KPNB1, MTERF4, UFL1, CABLES1, SLC5A6, NME9, SERPINB6, CHKA, RBFOX2, DISC1, OLA1, PRH1, HS2ST1, LRRIQ1, UBA3, ELL, ATMIN, COMMD4, MOV10L1,
AMACR, TMEM256-PLSCR3, NOS3, FBXO38, TNPO1, CLOCK, RILP, BCL7C, SLC16A5, HOXA4, ZKSCAN3, RPL27, FLVCR1, CAPZA2, ZNF580, CCDC59, ASB1, TARBP1, MBTPS2, DRG2, RAB11A, MOB4, FIRRM, GTF2IRD1, IER5L,
ZNF416, BECN1, TCF12, FCHSD2, AJUBA, SUN2, PLCL1, PLCB1, TOB1, ALKBH2, ZKSCAN4, SULF2, ARID4B, CAPG, EIF2D, NCK1, SENP1, CMBL, YARS1, OPA1, C2orf42, COX16, SNRNP27, PGRMC2, KDSR,
ARHGEF37, SLC7A6, SH3BGRL2, MBNL1, SLC38A6, NIT2, ENOSF1, RPS6KL1, SIRT1, CASZ1, TNFSF4, PGBD5, DCTPP1, ZNF706, RCN1, FBXO34, SPRING, RERE, GLRA1, DAGLB, ZER1, CNGA1, LPCAT3, PTPRS, BFSP1,
ETV4, DST, ZNF554, POU2AF1, TFRC, GEMIN6, KANSL3, INAVA, ARHGEF39, IFFO1, RPL15, SCAND3, GSTO1, HADHA, EFCAB13, DCTN5, RUSF1, ABHD12, TMEM68, U2SURP, FBXO30, FOXC1, IMPA2, PDE4C, NCOR1,
FOXA2, DBNDD1, NDUFS7, EEF1AKMT2, EEFSEC, MANSC1, LMO7, FGA, F10, MGRN1, SYN3, ZNF860, ADGRB3, GNPNAT1, IDH3A, PRKCZ, ZSCAN9, SLC45A4, MACF1, ING1, TATDN3, BCAR1, MAPK1IP1L, EXOC3L4, NCOR2,
ACTL6B, HDAC2, IKZF3, HMGA1, CDCA5, ABT1, HDAC5, NXF1, STKLD1, SMAP2, DOK6, DCUN1D4, USP47, GFM2, MOGAT3, TARS2, PFN2, ACVR1, ZFP1, SUGCT, WARS1, IVD, DTD2, PEX5L, TRNAU1AP,
CISD1, MITD1, DAB1, NEURL2, UPP2, NSL1, SERPINF1, IGF2BP2, MFAP1, VPS37D, RNF167, MOB3A, NPDC1, SERP1, NEDD4, GCHFR, CRK, TRMU, IRF2, ANAPC5, RSPH3, PLXDC1, CUL3, SLC2A4RG, ALG10B,
APOA1, EXOSC6, MAN2C1, DOHH, HPN, POLR3B, ACKR2, RTTN, RAD52, WDR11, FZD1, TPH2, ZNF12, CALM1, ANKRD46, ZMIZ1, BIRC2, VSNL1, NUS1, EZR, DIAPH1, SLC25A45, CD22, FOSL2, CENPA,
LIX1L, RBBP4, SCAMP5, AKR1A1, MVB12B, COQ5, PRXL2A, CNIH2, CCDC159, MEF2B, EMC3, FNDC3A, PTPN18, RBM17, FLNA, TTC3, MYO18A, HEMK2, TRIM69, ERCC2, GABRE, CDC42BPB, RABGAP1L, TRADD, ZEB1,
SAXO1, NKPD1, EP400P1, SLC5A2, TLCD3B, SUPT7L, USP1, RPS19BP1, ARHGEF2, FLRT3, NUTM1, SLC39A3, HEMK1, GFI1B, USP54, GRAMD4, ANXA4, HTR1A, IER3, COPS7A, PRKD2, CBX4, ID2, RAP1GAP, JAGN1,
AHSG, CAPS2, TACC3, TRIM44, SYT7, RBM18, SLC16A3, SPATS2, TMTC2, SLC9A8, SPA17, DPY19L1, DDA1, ADCK2, CUL4A, YPEL3, TOR1A, EXOSC3, TENT5B, BPHL, NUBP1, GPX2, POLDIP3, RTF2, KBTBD4,
C2orf15, DDX51, EHD4, TCIRG1, CRIM1, USP2, NLGN2, FGD4, NBAS, ARHGAP24, ARRDC3, RANBP3, TIGD2, EIF3F, CYP26B1, METAP2, IQGAP2, NRIP1, RAB27A, ZNF282, PHACTR4, ATXN7L1, NDUFAF1, SNX10, TASOR2,
HERPUD2, ITGAL, AP3B2, SRSF11, ATP5MC2, SIX5, ZBED5, ZNHIT6, ARHGEF10L, FILIP1L, AMBP, ZFYVE27, GLTPD2, SLC25A11, TMEM256, CA2, OPRM1, SATB2, MOSPD2, MBNL3, NSUN6, RNGTT, C5, TPRA1, SSTR5,
GSTCD, BANF1, NCOA3, PFKM, RPH3AL, SLC35D1, SHTN1, SEC22B, ANKEF1, ZNF491, ATXN2L, CCDC57, DHRS3, UBE2I, ST6GALNAC6, RPS7, TSC1, PPFIA3, SLC4A1AP, ANKRD54, RPS19, MAPK11, RMDN2, STXBP6, DCPH1,
PDCD6, CDK14, EIF2B3, COPS4, UCHL5, RANBP9, ALAS1, DUSP6, WDR31, FGGY, VIP, NFATC3, MAGOH, SRRM2, DNER, KNG1, TF, SEC24A, IFT56, ZC3H11A, ABHD18, RASAL2, RANBP6, BHLHE40, CFL1,
UCP2, ZKSCAN2, ISL2, FAH, MRPL46, RHEX, ELF1, SELENOF, CLDN23, GABBR2, TLE3, VSIG10, EPM2A, ARHGAP18, JADE1, TMEM179, PSORS1C1, HSD17B11, RAD9A, PPP1R3C, KDM1A, RNF208, NELFA, DCP1B, CLDN6,
STAT1, GRB2, TCAF1, B4GALT4, CTNND1, ABCA4, ISG20, ICE1, ZC3HAV1, PRDX1, TMEM177, RFXANK, EFNA1, ARID2, CRLS1, HBP1, CRIPTO, FBLN1, SERPINA11, RCAN3, EIF4E2, ACSL6, LBP, MAPKBP1, N4BP1,
GTF3C3, STX16-NPEPL1, TGFBR3, PCSK1, CPLX2, SLC34A3, GRIA2, ANXA2, EIF1, RAB37, ZNF770, TEX14, ZNF281, TTC27, MRPL13, SSX2IP, POLM, SART1, MAPK8, C3orf38, CDH23, TAS1R1, N4BP2L1, PER2, TTI2,
IFT122, TAF1, POGLUT1, MRPL16, NRP1, GSPT1, ARIH1, ZC3H12A, IST1, SRI, H3C1, BARHL1, CGGBP1, NHSL1, MSANTD2, BATF2, ZFAND2B, CNST, SLC12A1, NFKBIZ, INTS5, SUB1, CACNG2, UBR5, SERPINA3,
FAHD1, PLEKHG2, NKIRAS1, SMC3, FLOT1, NOMO3, SMAD7, GSR, LGR5, ATF7IP2, SEPTIN9, IKZF4, P3H2, LMNB1, ZRANB3, RCL1, SFI1, SCG2, HIBCH, PAQR4, MARCHF8, ZBTB35, RRP7A, SNAPC2, GGPS1,
PHF21A, ZCCHC2, YAP1, SCGN, SLC24A1, FOXJ3, PAQR7, ADRM1, CTH, DYRK4, ZNF217, IRF2BPL, CHP1, RPL37, PSME3, HDX, DGKD, ASGR2, FGG, MAML2, WNK4, HIVEP1, ZNF266, SMG1, APLP2,
ARHGEF1, MAB21L3, H2AC11, NXN, OGT, ZNF600, DGCR8, CIB2, PTP4A2, ZNF350, MTHFD1L, SLC44A1, FBXO21, SPCS1, CD63, CASD1, ZNF100, DPP9, NUDT8, SSUH2, TM9SF4, BCO2, SLC38A9, MMD, CLNS1A,
PDLIM1, IPO7, GRM1, CHN2, CACNB4, ZNF280D, RAD51C, TMEM268, ETV6, CAMKK2, STX16, DSTN, TGFBI, TPST1, GAMT, RAD9B, F2RL1, FRS2, NCOA7, TOB2, COPS7B, POGZ, CWF19L2, NBPF11, KRR1,
RRBP1, ACOT13, NDUFA11, ZNF20, SYNCRIP, GATAD2A, METTL9, TMEM179B, FNDC3B, PGC, ZNF641, EFHD1, SNX7, MTBP, ARSB, GNAQ, IMPA1, CSNK1D, DRAP1, KRT19, TFF1, APOA5, CCDC106, PKM, CDIP1,
ATG2A, VPS51, PCLAF, FANCC, MRPS10, WDR24, RAB31, CDH24, NME1, SEZ6, ARL14EP, NCSTN, SEPTIN10, ACSL5, SLC43A2, PGLS, GIT1, C12orf76, TXNDC11, UTRN, TSEN54, TBC1D19, TUBB4B, TGS1, BABAM1,
NSFL1C, CPB2, ASAP1, ZNF286A, EIF1AD, MTRF1, ADAM22, PIK3R1, MNAT1, CKAP2, HPD, MTHFS, SH3TC2, LMBR1, SLC25A10, ATAD2, BZW1, RIT1, GTF2B, SCN4A, ACTR3, HACL2, RCAN1, MRRF, SERPINA12,
FAM133B, SCAMP1, MICB, CAMSAP2, WHAMM, VARS2, PSMC2, STT3A, MFSD8, CELSR1, ZNF821, LFNG, AMOTL2, HNF1A, KHDRBS1, DLST, OSBPL10, CCT6A, RPUSD4, TBC1D22A, AFP, ADAR, ATP7B, STXBP5L, SNX30,
DSP, AKAP8L, PEBP1, ATP1B1, SCG3, RMND1, GNAL, SVOP, XRN1, METAP1D, OMA1, RBM23, RNF130, HMGXB3, TINAGL1, PAFAH1B1, BRWD1, CAPRIN2, NHERF2, C11orf65, CDK11A, NR2F1, TLL2, LOX, POLR1A,
GIPC1, UBE2Z, PDE6D, CRYBG1, MRPL54, PRKAB2, ATF7IP, SKIDA1, BLTP2, BRCA1, ANKZF1, ECSIT, ABCC2, FANCG, DCTN6, FANCB, SIKE1, NOC3L, TEAD4, ZFHX2, HPX, APOA2, SETD5, DRAM1, MAPKAPK3,
GRM2, PCBP2, ATP6V1G2-DDX39B, NDRG2, CHI3L2, IL6R, TMEM14B, CPT2, SRRM3, HNMT, ZNF205, BBOX1, WDR25, ONECUT2, MRPS31, KRT8, KDM3A, PSMF1, MYCBP2, ADRA1D, DTNBP1, TRABD2A, SQOR, PTK2B, TRPC7,
TFDP1, GCFC2, DCBLD2, GPT, TMEM181, NR1H3, RGN, FAM107B, GCNT2, TDRD7, ZNF473, ATG16L1, ARID1A, MAP3K3, COMMD5, ESRRA, MED23, CCT2, VGF, TBC1D13, STAT4, ORMDL3, IL4R, UGT2A3, NSA2,
LAPTM4A, SMG6, AP2A2, ADD3, C5orf63, OTUD7B, AKR1C1, MBD4, MTF2, CTSC, SDAD1, LSAMP, TMEM220, APOC3, ZNF524, ARHGAP11B, INTS12, ZNF354B, TRIM35, FKSG59, NOC4L, TUBGCP6, CALM3, WASHC2C, NR1D1,
SPOP, ALPL, CCNC, ATP6V1G2, MT1E, SLC2A9, CITED2, COLEC11, GRINA, SCAF11, VLDLR, C3, PCID2, FAM227B, PDGFRB, GMEB2, MRPS15, NIPAL1, LPAR6, RCOR1, EXOC2, UBB, APMAP, SMC5, SPATA13,
CENPT, CAP2, LONRF3, MNMIP1, POR, TMEM205

Transcription factor: HMG20B (high mobility group 20B)
